SBK3 (Homo sapiens): relations recorded in curated interaction databases

SBK3 interacts with AIMP2 (IntAct/BioGRID) [PMID 32296183]; ATXN7L2 (BioGRID) [PMID 32296183]; C1orf105 (IntAct/BioGRID) [PMID 32296183]; CRY2 (IntAct/BioGRID) [PMID 32296183]; DMAP1 (IntAct/BioGRID) [PMID 32296183]; EXOSC2 (IntAct/BioGRID) [PMID 32296183]; GATAD2B (IntAct/BioGRID) [PMID 32296183]; MBD3L2 (IntAct/BioGRID) [PMID 32296183]; NOTO (IntAct/BioGRID) [PMID 32296183]; POLDIP3 (BioGRID) [PMID 32296183]; SMAD3 (IntAct/BioGRID) [PMID 32296183]; SNRNP35 (IntAct/BioGRID) [PMID 32296183]; TNNT1 (IntAct/BioGRID) [PMID 32296183].